JKD (AT5G03150)
Arabidopsis thaliana, AGRIS AtRegNet

DAP-seq targets, PMID 27203113 (1964):
AT5G59330, LAX1, ARI4, GRXS13, AT3G56390, PWD, AT3G43832, ERF12, AT3G24450, CYP76G1, AGO10, AT5G49120, IMPA-8, AT5G06330, AT5G15740, AT1G45163, AT2G40630, AT1G12423, AT3G54400, AT4G13170, AT3G15300, AT5G03668, AT1G56230, KCO5, IAA13,
TRFL8, NAC074, AT3G25960, GL3, AT4G11310, NAC012, AT1G75370, AT1G28100, AT4G30010, AT2G48020, AT1G14450, AT5G21090, AOP2, MYB92, AT5G20110, AT5G65220, BAG4, CBF4, AT1G28180, CYCD3;1, AT4G11350, AT3G14380, AT1G74840, AT5G38780, GBF6,
AT1G53450, AT2G28540, AT1G18770, RIK, AT1G03710, NAC016, AT2G31740, AT4G19220, SAMDC, AT1G33110, AT3G20820, AT1G49550, MYC2, MYB96, ACHT3, AAP4, AT3G46890, MYB47, AT2G24440, AT3G13000, AT1G61890, AT1G52470, AT4G28790, AT5G41120, NOV,
AGL28, AT1G34530, PAP2, BLH7, AT1G35350, AT4G33830, THO1, PPI1, AT3G21770, AT5G21080, BAP1, AT5G57150, AT3G51720, SOB3, GXMT1, AT3G25290, AT1G30680, AT2G39360, AT1G62420, NPR3, CIPK5, AT1G77730, AT1G03720, AT1G60680, AT1G29080,
AT2G30690, EDA12, AT3G05110, CHR5, AT2G05970, AT5G11930, AT4G30880, AT4G19620, AT1G08220, AT3G27150, AT3G45260, AT4G00893, CDG1, AT5G02700, AT5G57720, UNE2, REV, AT4G16150, RLP34, AT2G10980, AT1G18700, AT2G29800, AT1G80870, MIR414, AT1G66235,
AT2G44600, AT3G06870, AT5G42010, OCT4, AT2G47200, AT1G15430, cycp3;1, AT4G14360, ASPGB1, AT1G44770, AT2G04250, AT3G54100, AT1G72500, SQE3, MAP70-5, AT1G34600, AT3G48030, LUG, AT2G18876, AT2G43760, ESE3, AT1G48540, AT2G23720, ATMDAR2, AT1G38185,
CYP705A13, E12A11, AGG3, AT3G47070, LBD4, AT1G74929, AT5G61570, XF1, AT3G10120, AT4G36635, AT1G26590, AT5G15790, AT3G60420, ddf2, AT1G09470, CINV2, AT3G57680, RIP3, AT3G07570, ATS1, STH, AT2G46550, GBF1, AT5G54400, FLA17,
AT1G70949, CYP735A2, MLP329, AT1G13630, AT5G43175, TSO1, AT4G06676, SWEET17, AT1G77040, UGT72B3, AT3G19900, STP1, AT3G49160, TLP1, SPPL3, AT3G07270, AT3G50625, AT5G40540, GALK, AT4G29930, AT2G37555, ANT, IDD14, AT3G51540, AT1G43330,
AT4G29103, AT1G56630, MCT1, AT5G40030, FAO3, AT2G31920, AT4G31410, AT1G72210, AT2G39980, PSY1R, AT4G04601, AT1G28390, MYB105, SAUR9, AT1G22882, AT1G51990, AT5G03880, AT3G15480, AT2G35155, AT5G41810, VIP4, AT1G58110, WRI1, AT3G59052, AT2G21520,
AT5G26790, FIE, AT3G58800, scpl38, AT1G57590, bZIP58, AT3G21670, AT1G14340, AT5G38030, ARGAH2, AT5G07040, NAC060, AT1G78820, AT2G42140, CIPK9, AT2G22760, AT1G16080, AT2G40070, AT2G25720, APRR2, BZIP27, AT2G44280, UGT74F2, PRP39, AT3G46370,
PLAT3, AT4G29310, CBL10, AT5G36160, AT4G04630, AT4G14310, MIR823, MYB59, AT5G63350, AT1G79470, AT1G79060, AT4G18690, AT1G31319, AT2G21830, AT4G16260, SCRL11, LCR7, AT1G33870, AT4G37380, GRF8, BEE1, AT2G02061, AT1G77400, MIOX2, QUA3,
GSTF2, GLL22, AT3G30120, Nek7, AT1G04330, AT5G35240, AGL46, ARI9, AT4G17800, SK18, AGL82, AT1G69430, AT5G55750, AT5G62440, AT5G20820, HMGB3, AT1G53560, AT2G41890, TPR12, FRU, AT4G24015, UVH1, AT5G01760, AT1G49245, TRM14,
AT1G73440, AT3G33055, AT3G30580, DPL1, AT4G00390, AT5G40140, NP3, WRKY36, AT2G35585, AT5G44090, AT1G75730, AT5G38010, SCL3, AT5G37760, AT1G30660, AT1G16100, SCC3, CRC, APD1, FMO, BRXL4, AT4G14470, AT5G37930, AT3G20710, AT5G55650,
ESC, AT3G04860, IQD16, AT1G36570, AT1G42450, CPK23, AT4G06700, AT3G60670, ABCB11, AT3G22968, NAC047, MYB118, AT1G42980, GATA20, AT5G13360, AT3G49115, CYP78A7, AGD2, SWEET12, REP, AT5G11460, AT2G34315, EIL2, ASP2, AT1G04684,
VHA-A3, DOT2, AT1G64850, AT5G18760, PP5.2, AT1G30200, SULTR1;1, UVH3, AT2G23330, TPS10, AT4G06553, AT1G24600, AT3G28770, AT5G27220, HB-8, AT4G24790, PERK2, FRO1, AT3G05260, GH9B13, bZIP4, CYP71B4, TPR2, AT4G32860, EDS5,
AT1G32650, CYP705A24, RAD51B, AT2G07880, RLP23, AT3G58060, GH9B1, SEX1, AT1G47910, AT2G30600, AT5G18260, AT5G11650, CYP94D1, AT1G30945, EMB3129, SR1, AT3G24060, AT5G01300, AT4G03115, PHB, AT4G01580, AT5G05820, FUC95A, AT4G02370, AT1G54420,
AT3G20300, AT3G03880, IDD7, NUDX25, AT3G17460, AT5G41180, AT3G11470, GA20OX2, AT1G10310, AT2G32910, AT5G46000, DEG1, PAP10, AT4G33180, KNAT4, CBF1, NAI2, AT4G30260, AT2G17940, AT1G28240, AT3G57070, AT5G04920, HB2, CSLA07, AT1G67120,
LOH2, AT1G52420, AT5G62830, MEE3, MIR163, AT1G19460, AT5G40690, AT3G54290, MT2A, AATP1, AT5G61990, AT1G01500, AT2G28130, AT4G39900, AT5G47970, AT3G15358, DNMT2, AT1G04780, AT4G26940, NCED6, APT2, AT2G28140, AT1G75090, AT3G42820, AT2G24880,
AT2G12100, AT1G63640, ERF10, PUP5, AT1G56030, AT5G65340, AT5G47610, MOS14, AT1G10657, NAP, WOX12, AT4G18422, CYP702A3, DIS2, RLK4, MIR404, AT1G48280, PROT2, AT2G31981, ABCG4, RXF12, MED10A, FYPP1, AT4G08347, TUB8,
NF-YB3, AT3G26235, AT1G29730, AT2G42750, AT1G48100, AT4G33160, AT1G30350, AT2G23710, AT2G47250, AGF1, SOFL1, AT3G25700, AT4G11300, AT5G21940, AKN2, ACR3, AT3G17720, AT1G72010, AT3G58720, AT3G11285, 4CL5, AT3G41979, AT4G25330, AT5G35945, AGP10,
AT3G57540, AT2G24350, AT2G33200, AT1G60900, BIN4, BARS1, AT1G34570, AT5G44575, LHW, AT1G69981, AT3G15110, SLAH4, AS2, AT1G65920, HAOX1, AT4G14260, TMT1, AT4G00940, SLP2, AT4G11680, APT5, HAT22, BRU6, AT2G23950, AT4G26400,
AT5G40450, ATM, AT1G51120, PGLCT, LHCA2, FAD8, AT1G33743, AT3G16930, CRS1, MYB36, SWEETIE, AT4G15040, AT5G59700, AT2G25530, ERF104, CSLA02, AT4G16550, SWEET6, AT2G28790, AT2G05910, AT1G62050, LRL1, AT1G50130, GPK1, XTH31,
WIP2, GH3.1, GRP9, AT5G23700, DWA3, AT5G55040, AT3G07450, GATA27, OZF2, ALDH3H1, AT1G64255, RAD4, AT1G61667, AT5G18920, AT3G30730, MYBR1, AGT2, AT4G11990, CXE17, AT5G17650, MAKR6, AT3G26750, AT5G35732, SKP2B, ABCG31,
AT3G21320, AT1G56270, AT5G02220, AT4G37100, AT5G07675, AT3G57780, AT1G78110, PG2, AT3G49350, AT5G51580, MPK7, EC1.5, AT5G33330, UMAMIT44, AT5G17795, AT3G61950, AT1G26921, CKL6, MPS1, MGL, NRT1.8, AT4G30250, SLAH2, TRI, AT5G56350,
PGL1, AT5G37240, APC6, AT2G40233, NAC049, SMZ, PCR2, HOL2, AT3G12390, AT5G42591, ATK4, CYP71A25, SULTR3;1, AT4G33380, AT1G12030, AT1G18550, EXO70D3, AT2G41920, POLGAMMA2, AT5G35405, AT5G45590, AT5G11070, AT2G43610, AT2G23690, UPB1,
NAC077, SPL2, MYB31, NAT12, AT1G25570, AT1G80630, AT4G28800, AT4G24110, AT3G50120, AT1G36675, AT4G17670, AT1G58460, AT2G10100, WRKY49, AT2G22620, AT2G23450, ERS2, RABA3, MIR167d, CPK29, CYCP3;2, TPR1, FIP37, AT1G13930, GHS1,
AT3G03460, AT3G51340, AT1G08985, HDG3, YSL8, KLCR3, AT5G52390, AT3G61962, MYB21, MBD1, AT4G00890, AT4G10700, MAF5, AT3G20640, ABCG34, AT1G52565, RGE1, AT4G25315, EXPA1, ROC3, AT5G65445, AT2G01690, AT2G30830, AT4G17790, TBL2,
AT3G63210, AT1G52696, AT1G20030, P5CS2, CSI1, PIRL6, AT5G53410, AT4G06670, AT1G58007, AT1G64150, AT3G54070, ATGP4, AT5G56850, CYP94B2, AT1G04810, ABCB22, AT1G53380, AT1G78210, AT3G04980, GAE6, AT-HF, TPC1, ABI5, AT5G07160, AT2G41170,
AT5G60680, AT5G35560, AT5G45240, AT5G27830, AT1G66475, AT5G53750, AT5G05640, AT4G32800, TBL18, AT5G25080, AT5G01250, AT5G11230, CYP704B1, AT1G10090, BLH8, AT5G37590, AT5G57330, AT1G05250, AT5G39895, AT3G61670, KCS4, SPO11-2, AT5G43196, UBC6, AGL75,
LBD40, HYP1, AT4G06748, PUB25, ROP2, AT3G17150, CCT, AT4G25410, AT3G52510, AT2G30230, SD2-5, AT5G48310, XIG, COV1, SDG40, LAS1, AT5G44350, ACR9, bZIP2, SDT, AT4G32610, AT5G28469, NRPB3, AT4G25280, AT2G18490,
EXLB1, AT1G09812, NAC014, AT5G57785, AT5G50915, AT3G02330, AT1G80440, FLA18, AT5G65590, AT1G26930, AT1G78020, WAK1, AT1G77145, AT5G66260, FBP, RIE1, AT5G13620, LBD11, NIP1;2, NIG1, AT2G02060, GGPS2, AT3G43005, AT3G58200, AT1G77682,
NPC2, AT4G23432, AT2G03280, AT3G08840, ROS4, AT5G18840, AT2G22610, MIR166d, AT1G75590, DPBF2, AT2G35637, AT4G34588, AT4G30940, ATMAP4K ALPHA1, RLT2, AT3G32917, AT1G05575, AT5G44600, XIJ, PIP2A, AT1G72100, IAMT1, HMA2, AT2G06420, AT2G47670,
AT2G25910, AT5G62550, GID1B, AT5G31804, AT1G63770, AT3G52561, TRM9, AT4G32530, AT4G22265, PAO5, AT4G15620, AT5G25770, ABCC8, AT1G12845, AT3G25470, AT3G29070, MLO2, AT2G42760, AT3G52055, AT5G55670, NAKR2, AT2G03913, AT1G36700, ARF1A1C, AOC3,
DOG1, AT1G69840, CAT6, WRKY23, AT2G04047, AT2G21380, ATNTH1, RTFL8, AT1G26730, AT2G22820, AT5G36960, AT1G76600, RPS28, AT1G58280, AT4G16490, AT2G18162, ECI1, LUP5, AT2G13705, ABCB19, AT5G20700, PUP3, AT2G17850, SYP112, RGF2,
AT2G27770, AT3G27845, AT3G07000, ROPGAP3, BIOF, GA3OX3, BGAL14, AT3G05990, AT3G07500, AT4G32105, RL4, AT5G65470, HB4, UMAMIT36, BRL2, AT4G08072, AT5G54750, PDLP1, AT2G32295, AT4G01180, AT4G33800, RABH1d, KCO2, ALY1, AT3G05165,
ZF14, NET4A, AT1G35920, AT1G48590, AT1G55550, ATOZI1, SLD1, GSTU26, CCD8, AT3G09730, LOG2, AT3G44955, AT4G26130, AT1G19230, AT5G25530, CNI1, AT1G80180, AT5G04460, AT3G54440, AT1G23950, FUS9, PUP12, AT5G45700, AT1G50510, MEE22,
RIC3, ALN, AT5G41614, AT5G05795, CAC2, VAB3, AXR3, OPT4, CYSD2, AT3G14860, MYB98, AT2G32160, AT2G41960, VPS26A, AT1G22670, AT1G20310, AT4G06498, SUVR1, PTR5, AT2G38544, PEPR2, AT2G29360, WRKY22, AL3, AT3G61160,
POLGAMMA1, IDD2, AT1G11710, GSTF3, AT3G28915, ATMAP65-6, ZW9, AT2G45090, AT1G67160, HCF164, UGT84A4, AT5G06043, AAP6, AT5G37530, AT5G38000, SLY1, PAP28, AT1G53340, MYB61, AT1G21651, AT1G63300, AT1G80570, MYB86, PERK15, NUDT18,
AT4G33440, AT5G40790, AT1G26620, YSL2, ZF2, AT5G59960, AT5G04310, AT1G73950, AT5G62340, OFP15, RLP11, AT1G72125, GPT2, AT2G19050, AT5G61670, TRM34, GLR2.7, KRP2, AT4G18820, AT1G37100, AT3G31960, AT1G76360, iqd33, AT5G64250, AT4G40080,
AT5G26731, AT4G10390, AT1G65120, AT3G50230, AT1G01320, AT3G63006, AT3G22220, GH9C3, AT5G40945, AT3G50665, AT2G06020, MAP18, AT2G04490, AT5G55370, AT3G09130, SGR5, ADR1, AT3G01930, AT4G28170, AT5G38610, MYB107, AT4G21216, AT4G32175, AT1G77200, RALFL11,
NOI, AT1G68360, CR4, AT1G15560, AT3G63020, ATS3, AT5G25230, GSTU16, AT1G19900, AT2G17556, AT2G36260, AT3G62320, CHX12, NET3A, UGT76E1, AT1G14250, GID1A, AXS2, AT1G34470, AT2G37670, AT1G77790, AT2G40240, AT1G51850, AT1G04645, MYB110,
AT5G38870, AT2G27310, WRKY11, AT1G12990, AT1G08440, PHB3, GAPC1, AT1G55205, BR6OX2, EBP, NAC004, NF-YC3, AT4G22020, VFB1, HCF153, MYB305, AT1G13230, AT2G30270, AT5G40920, AT3G52285, UGT85A1, LSH3, AT2G17610, AT2G43340, AT1G17830,
ADA2A, HBP1, AT2G45670, MYB77, AT3G51220, AT4G36000, AT2G01023, HPR, AT5G28641, OFP12, RA-5, AT5G45660, AT1G71866, COL5, SGB1, AT5G14230, TIM44-1, AT1G77750, AT2G05500, WOX1, PIP5K2, RIN3, AT3G29152, AT5G09630, AT5G02570,
AT2G18323, AT5G49465, PLP5, AT1G61770, AT3G56408, CID12, AT5G06980, AT5G02460, AT5G51670, AT1G47655, NLM1, TBL41, SCRL21, AT5G48240, AT2G32360, AT2G30740, scpl46, WRKY27, AT1G48640, NADK1, AT5G37790, AT1G77890, AT1G59880, RMA2, BNQ2,
RFC1, AT1G43900, UTR2, TBL7, AT1G54730, CRK2, AT3G60440, AT4G37235, AT3G53990, scpl31, AT3G42206, AT5G62280, AT5G47060, AT3G07640, AT4G33960, AT1G21590, AT3G15940, AT3G50880, AT3G43442, AT1G76940, AT5G28830, CIPK13, AT3G57980, STP12, ATL63,
GAUT13, PES2, AIL6, AT1G23205, AT2G41870, GCR1, AT1G35760, KCS12, AT2G35470, ATPMEPCRB, AT1G14910, PIL2, UMAMIT31, RING, AT3G56260, VIP2, AT1G36580, AT4G03100, AT2G25480, AT1G17744, AT1G12460, AT4G08250, AT3G45180, LBD18, AT5G57670,
PSD3, TOP1ALPHA, AT4G32390, AT3G45900, ARGAH1, GH9B18, PAE2, GSTU9, AT2G34150, FBA4, TBL37, AT1G70000, IDD1, AT5G66860, DEAR3, AT4G22860, bZIP44, AT4G04221, PTAC12, XTH33, HMGB5, AT2G22050, AT2G33550, ACS11, AAP1,
UCL1, AT3G57640, NET1D, AT1G27190, TSF, AT3G56480, AT5G35870, AT3G55290, AT3G45630, TAA1, LPP4, TUA3, XTH15, PYL2, AT4G36850, NRAMP3, CVL1, AT1G31310, AT2G31550, AT1G05370, CAT7, AT4G14740, AGO5, ACP1, EXL2,
AT5G35340, CYP707A1, AT2G11140, AT1G75388, AT2G42720, AT1G24130, PHYC, AT2G27830, AT3G18670, AT4G02830, AT5G44680, AT2G21160, AT1G43920, AT2G18690, AT5G25430, AT1G29980, NEK3, TRM6, AT2G39950, HS1, RPT2, AT1G06640, AT1G54720, AT3G11590, AT5G01150,
AT1G77830, AT1G48598, CYSC1, TET3, AT4G22800, AT5G14650, TKI1, AT5G28535, AT3G48410, DOF2.4, RPL, AT2G30560, TET16, RHL2, AT2G41760, AAE1, IPT1, AT2G22905, AT3G11280, AT3G24420, AGL8, AT3G50380, VAP27-2, KMS2, FH8,
BAG7, AT1G55760, AT2G25190, PPC2, AT1G04140, AT5G32619, PP2-B1, AT5G37880, AT4G20800, DOF2, QWRF8, PRE5, CIPK18, TBL26, AT3G46540, PAD2, RABA5E, DREB1A, AT3G60690, AT4G36520, EMB2083, AT3G29156, AT4G31430, VTE5, FDM5,
ZIP5, AT5G18900, ATPI4K ALPHA, AT2G08986, AT2G34270, SVR7, IQD11, AT1G55700, AT2G36370, DMR6, AT5G55340, AT3G11760, AT1G49180, IAR4, AT1G20240, AT2G18860, AT3G12915, AT1G07485, AT5G55770, SSP4, AT4G36820, AT5G43800, THA1, AT1G78860, sks7,
AT2G41990, AT1G52630, FLS5, WRKY48, UGT76D1, PAP7, AT5G28642, AT2G25800, BAK1, AT5G61470, AT3G61389, AT2G01008, RbcX2, AT5G18990, SPL4, SOM, AT5G37980, DBE1, AT5G35780, AT2G19385, SVR1, AT2G13450, AT4G02100, AT2G21180, AT1G31990,
AT3G51670, AT4G12870, LCR10, PYL1, SAUR36, PLP8, RLP57, TTN7, AT5G20560, AT1G02770, APRR6, ZFP4, FRD3, CuAO1, EXT4, AT3G48230, AT4G17240, AT3G02242, AT4G13840, AT1G10220, AT1G53430, LARP1a, AT2G32550, PAB7, AT5G53420,
WNK2, AT2G02550, AT3G28685, TH9, AT1G22830, ABCC4, AT2G05025, AT5G17760, AT5G67411, AT1G26940, DDL, HIK, RAV1, AT1G04490, AT1G60630, AT1G68330, ATSDI1, AT3G42542, AT4G37240, Phox3, AT1G73200, AT3G29000, AT5G02540, RTFL12, HB18,
ILL3, WRKY9, MMT, ENODL16, AT5G36903, TET10, AT5G05600, MYB101, LINC1, HB22, AT4G17810, RSH2, GA1, AT2G35260, AT1G28760, AT3G45775, Phox2, AT2G20350, AT4G10370, AT1G36925, AT1G51040, AT3G44970, NADK3, AT5G25754, AT4G28181,
AT3G03670, AT5G57625, F8H, AT5G57700, AT1G45256, AT3G54780, IRT1, AT3G29252, EXO70D1, AT1G68185, NST1, AT2G01840, RTFL16, AT1G62650, LSM8, AT3G04130, AT1G34740, NAC041, AT3G43144, AT3G47800, AT4G13800, AT5G05965, AT5G45540, GIK, AT3G28220,
AT2G28870, AT3G02100, AT1G49500, AT5G24870, MYB90, AT3G26742, AT1G69160, AT3G19100, AT2G01640, AT2G42365, AT1G55680, CTL2, AT3G25590, CM1, AT5G37145, RAC10, AT4G13970, bZIP23, KICP-02, AGO1, AT4G29240, LBD29, RR10, ZFP3, iqd2,
AT4G16330, AT3G21690, AT1G16950, AT4G36970, AT5G41460, ATAF1, SINAT2, AT5G23610, AT1G69590, AT1G53690, AT1G52191, AT2G17490, PAE1, AT5G31821, NADP-ME3, AT5G35110, AT5G06800, AT3G25260, AT3G33112, AT2G41380, VAT1, AT2G19146, GA3OX2, PAO1, AT1G60760,
UBP12, SPY, AT5G46915, AT4G08093, PCAP1, GPAT2, AT3G58050, SDP1-LIKE, AT1G64380, UGT76E11, ARP6, CYP84A4, AT1G75530, AT4G25320, AT5G28635, AT3G52490, AT5G54980, AT3G17130, OBP1, AT5G35495, RTFL20, AT5G44568, CSLC04, AT1G54385, USPL1,
AT2G39725, AT4G11355, GRF5, AT1G34042, AT2G46220, AT4G16980, AT1G01920, NRT1.7, AT3G05910, AMI1, 4CL8, AT5G41730, AT3G22970, ATML1, PP7, XPO1A, HSFB4, MYB68, WOX13, ORP1D, AT1G29090, AT5G06750, P4H5, AT2G33720, AT1G42440,
ACS2, AT1G42570, TTL4, AT2G37540, LBD41, SPPL5, AT1G76580, AT1G51670, AT5G45760, AT2G26130, AT4G16024, AT3G07340, AT4G21970, AT2G31080, AT4G27620, AT3G51400, AT1G28510, COI1, AT4G14420, AT4G16045, AT3G48200, AT1G56720, AT2G34480, BSMT1, CAM1,
AT4G10480, BCAT4, EXO70F1, PRP40C, AT2G32415, AT3G61180, UGT76E12, AT5G56369, AT3G02910, AT5G57460, ARF23, IPT3, AHL20, WRKY4, AT3G53830, LAC1, ARFA1B, AT1G32360, RALFL15, PHB1, AT2G13274, BRG1, AT4G24200, AT3G59940, NYE1,
AT1G62520, AT5G11360, MYBC1, AT1G34047, XRI1, AT3G59200, CS26, AT2G41470, PDIL1-2, AT5G61260, AT5G56960, scpl36, ROPGEF14, CARB, SPR1, NUB, AT3G13560, AT5G14940, AT3G05980, AT5G15390, TRM28, AT3G49150, AT1G35980, AT3G50800, CEP3,
HCAR, AT4G36600, AT4G20220, BZS1, AT2G15045, AT1G70570, AT1G50950, CB5-D, AT3G11310, FAD3, CNGC13, GUS2, AT1G32140, AT2G16592, ERF38, MEE55, AT5G66940, AT5G26749, PDE345, PUP4, AT2G29590, GA3OX1, AT3G31068, NDL2, OPS,
AT3G29170, AT4G17100, AT3G16220, AT5G16240, AT1G02750, AT5G37610, LrgB, CHAL, RLP35, BGAL1, AT2G28120, AT2G10710, SZF1, AT3G59170, AT1G77885, AT5G40340, CYP71B7, AAE15, PUM10, Erv1, AT5G40000, AT5G38200, SR45a, BT4, AT2G34655,
RBOHD, PAN, HVA22A, AT2G25690, AT1G22100, AT1G02630, iqd32, LEA18, AT1G44707, ARF10, AT1G21920, TPL, NAM, AT1G30455, AT5G38090, AT1G47780, AT1G50060, MEE44, AT1G36980, SWEET1, PIL1, AIL7, AT1G33200, BRI1, AT4G14730,
TT8, VHA-A2, AT2G04690, AT2G33850, AT5G49215, CW14, IDH-IV, CYP71B26, AT1G78180, AT1G10850, AT5G37740, AT1G34250, LARP6a, AT1G70790, GLIP2, AT1G44760, RLP18, CVP2, SGP1, AT2G31940, AT5G49540, CRR4, BEE3, AT4G28380, AT4G15630,
PAO3, PUB17, AT3G54830, AT3G59150, AT1G15480, ORC4, HMT-1, VIN3, AT4G31890, AT1G28323, NUC, emb2739, GATA15, VCS, AT3G27480, AT2G31370, MRE11, AT3G27320, FIM1, AT2G14730, AT5G23850, RIC10, AT4G08990, AT5G60460, AT4G15160,
HAT9, TRM13, HB-12, AT2G18969, AT1G67820, DAYSLEEPER, AT4G09790, AT4G08275, AT1G73920, RLK902, AT2G23790, AT1G11670, AT4G30072, AT1G06990, AT2G27228, AT5G03060, AT1G12890, AT3G43726, IRT2, AT5G43390, BRX, AT3G22240, AT1G07550, AT3G08680, EXO70H2,
WRKY35, AT5G25820, AT2G44670, AT5G66390, AT2G16210, AT2G01410, AT4G29100, ATTPPA, AT1G07135, AT3G54000, ISA1, AT1G12630, AT2G02835, AT3G56350, AT4G02930, CRR42, NEK2, AT4G27980, AT5G03870, AT4G12010, CCX4, NET4B, AT2G27240, MIR171b, BGL2,
AT3G06320, AT5G52880, ERO2, AT5G52050, AT2G14220, PUM11, AT5G44150, AT5G41761, ADF5, AT4G19730, HAM2, AT4G36080, AT4G32924, MKK9, PGSIP3, DAW1, AGC1.5, AK-HSDH II, AT4G30350, NTL8, RHS6, AT2G03955, AT2G40120, AT4G19410, LCR,
AT4G02220, emb2731, AT4G19970, AT5G21110, YAB2, AMSH1, RPL3P, AT3G13630, AT1G22065, RTFL19, AT3G33058, NCED9, TPS4, AT1G69990, SRS6, AT5G03230, FAH1, AT2G05270, AT3G18282, SHM6, AT3G44800, IRX12, FEY, AT1G51300, AT4G16610,
RBR1, MSL6, AT5G30495, AT3G52070, AT5G01230, AT1G19880, AT3G07090, AT1G19840, GLK2, AT3G26486, AT1G30190, AT5G49110, AT1G61930, PI4K GAMMA 7, AT3G03570, CRLK1, LCR32, RAB7A, AT1G70750, PRA1.G2, TT10, EPR1, AT2G28690, AT2G44340, AT1G31875,
AT2G17680, AT4G26950, NAC1, NDA2, AT1G21800, SQP1, AT3G56770, TEM1, AT1G54010, AT2G33280, AT3G57120, PMR6, AT1G25530, DIP2, TMM, SNRK2.9, AT5G53590, AT1G71110, AT5G28824, AIR1, AT3G11325, AT2G44830, AT1G67520, AT1G79570, AT4G37190,
LOX5, AT2G07310, GSTF11, AT4G28260, LHT7, AT1G21080, AT4G18335, CRR21, RD28, CHX4, PLL2, AT4G13620, LBO1, AT1G50730, CLV1, CYP96A12, AT1G12440, AXL, AT4G21910, MSI3, TASIR-ARF, AT1G23724, PLA-I{gamma}1, BAM1, AT2G44210,
MBD12, AT5G42250, AT1G02890, MYB73, AT3G43352, PANK1, AT1G60590, CPK27, AT1G79540, AT5G14890, AT2G29679, AT5G47700, MS2, PHYB, LBD38, EB1C, AT3G22980, AT5G14730, AT1G13610, AT1G71970, AT5G05180, AT1G55260, KUOX1, AT5G07580, AT2G03380,
AR791, AT3G53065, AT2G28390, AOP3, AT5G05350, CIPK12, AT1G55546, AT3G44516, LACS1, AT4G19452, CDS4, AT2G19802, UBP18, AT5G64100, AT5G47050, AT4G35070, PSK6, ABCI16, AT3G57900, AT1G25370, DEAR2, AT2G35760, AT1G13970, AT1G31370, AT2G45910,
AT5G61890, AT-HSFB2B, AT2G01680, RAP2.7, AT5G42190, AT2G27900, HKL3, AT3G01820, ABO3, AT3G27880, AT1G51160, RTFL17, AT4G39810, AT5G53588
